Nyctimene vizcaccia: curated Gene Ontology annotations
Source: UniProt-GOA
Evidence codes: ISS sequence or structural similarity

mitochondrial inner membrane (cellular component, GO:0005743)
- MT-CYB (Cytochrome b): located in, ISS
